# monosaccharide metabolic process

Organism: Rattus norvegicus
Source: Gene Ontology annotations
Aspect: biological process
Evidence codes: IDA direct assay; IEA electronic annotation

The chemical reactions and pathways involving monosaccharides, the simplest carbohydrates. They are polyhydric alcohols containing either an aldehyde or a keto group and between three to ten or more carbon atoms. They form the constitutional repeating units of oligo- and polysaccharides.

Genes annotated directly (2):
- Fuom (fucose mutarotase): involved in, IEA
- Akr1b1 (aldo-keto reductase family 1 member B1): involved in, IDA PMID:2119895

Further genes annotated to more specific terms (182):
AABR07071101.1, AC110981.1, Adcy10, Adipoq, Adpgk, Akr1a1, Akt1, Akt2, Aldh1a1, Aldoa, Aldob, Aldoc, Apod, Atf3, Atf4, Atp1a2, Atp1a3, B4galt1, Bad, Bcl2l13, Bola3, Brat1, Cartpt, Cbr2l1, Cd101,
Chst1, Chst15, Clstn3, Cpt1a, Crem, Crtc2, Cry1, Dcxr, Dhdh, Eno1, Eno2, Eno3, ENSRNOG00000063421, ENSRNOG00000066746, Ero1a, Errfi1, Fabp1, Fabp5, Fam3a, Fbn1, Fbp1, Fbp2, Fggy, Fkrp, Foxk1,
Foxk2, Fpgt, Fuca1, Fuca2, G6pc1, G6pc3, G6pd, Gale, Galk1, Galk2, Galm, Galt, Gapdh, Gapdhl10, Gapdhl2, Gapdhl3, Gapdhl6, Gapdhs, Gck, Gckr, Gclc, Gdpgp1, Glb1, Glb1l, Glb1l3,
Glyctk, Got1, Gpd1, Gpd2, Gpi, Gpt2, Gsto1, Gsto2, Gulo, H6pd, Hectd4, Hk1, Hk2, Hk3, Hkdc1, Hsd17b14, Iapp, Igfbp1, Inppl1, Ins2, Kbtbd2, Kcnj11, Kcnq1, Khk, Lep,
Lipa, LOC108352348, LOC134480667, LOC134480898, LOC134483923, LOC246267, Lrp5, Man2a1, Man2a2, Man2b1, Man2b2, Man2c1, Mapk14, Mdh2, Mgat1, Mir100hgl, Mir125a, Mir423, Mpi, Myc, Nisch, Npy1r, Nudt5, Oas1a, Oma1,
Onecut1, Otog, Otogl, Pc, Pck1, Pck2, Pdx1, Per2, Pfkfb1, Pfkfb2, Pfkfb3, Pfkfb4, Pfkl, Pfkm, Pfkp, Pgam1, Pgam2, Pgd, Pgk1, Pgk2, Pgm1, Pgm2, Pik3ca, Pik3r1, Pkm,
Pkml1, Pmm1, Pmm2, Ppargc1a, Prkaa1, Rbks, Rbp4, Rgn, Rpia, Sds, Selenon, Serp1, Serpina12, Slc23a2, Slc25a11, Slc25a13, Slc37a4, Slc39a14, Snord33, Snord34, Snord35a, Sord, Tcf7l2, Tfap2b, Tkfc,
Tnf, Tpi1, Tpi1l2, Usf1, Uxs1, Wdtc1, Xylb

Identifier: GO:0005996
Synonyms: monosaccharide metabolism
Parent terms: is a carbohydrate metabolic process; is a small molecule metabolic process
Child terms with annotated genes: hexose metabolic process (160); pentose metabolic process (14); L-ascorbic acid metabolic process (13); monosaccharide biosynthetic process (58); monosaccharide catabolic process (43)
